activation of innate immune response
Rattus norvegicus, Gene Ontology annotations

Any process that initiates an innate immune response. Innate immune responses are defense responses mediated by germline encoded components that directly recognize components of potential pathogens. Examples of this process include activation of the hypersensitive response of Arabidopsis thaliana and activation of any NOD or TLR signaling pathway in vertebrate species.

Identifier: GO:0002218
Parent terms: is a activation of immune response; is a positive regulation of innate immune response
Child terms with annotated genes: innate immune response-activating signaling pathway (138)
Aspect: biological process
Evidence codes: IBA biological aspect of ancestor; IEA electronic annotation; ISO sequence orthology; ISS sequence or structural similarity

Genes annotated directly (17):
- Aim2 (absent in melanoma 2): involved in, IEA; IBA; ISO
- Cgas (cyclic GMP-AMP synthase): involved in, IBA; IEA; ISO
- Hsp90aa1 (heat shock protein 90 alpha family class A member 1): involved in, ISS; IEA; ISO
- Ifi214 (interferon activated gene 214): involved in, IEA
- LOC102556096 (pyrin domain-containing protein 3-like): involved in, IEA; IBA
- LOC148001820 (interferon-activable protein 203-like): involved in, IEA; IBA
- Mnda (myeloid cell nuclear differentiation antigen): involved in, IEA
- Nlrc4 (NLR family, CARD domain containing 4): involved in, ISS; IEA; ISO
- Nlrp1a (NLR family, pyrin domain containing 1A): involved in, IBA
- Nlrp1b (NLR family, pyrin domain containing 1B): involved in, IBA
- Pycard (PYD and CARD domain containing): involved in, IBA; IEA; ISO
- Sting1 (stimulator of interferon response cGAMP interactor 1): involved in, IEA; IBA; ISO
- Tbk1 (TANK-binding kinase 1): acts upstream of or within, ISO | involved in, IBA; IEA; ISO
- Tlr4 (toll-like receptor 4): acts upstream of or within, ISO
- Tlr7 (toll-like receptor 7): involved in, IEA
- Tomm70 (translocase of outer mitochondrial membrane 70): involved in, ISS; IEA; ISO
- Zcchc3 (zinc finger CCHC-type containing 3): involved in, IEA; IBA; ISO

Genes annotated directly: involved in, ISO (13):
Gbp1, Hexim1, Hmgb1, Matr3, Matr3-ps2, Nlrp10, Prkdc, Pspc1, Rbm14, Sfpq, Trim5, Xrcc5, Znfx1

Genes annotated directly: involved in, IEA; ISO (7):
Gbp4, Gbp5, Gbp7, Nono, Sin3a, Tlr9, Xrcc6

Genes annotated directly: involved in, ISS; ISO (5):
Gbp2 Mavs Pqbp1 Zbp1 Casp6

Further genes annotated to more specific terms (128):
- Klrd1 (killer cell lectin like receptor D1)
- S100a14 (S100 calcium binding protein A14)
- Clec4e (C-type lectin domain family 4, member E)
- Map3k7 (mitogen activated protein kinase kinase kinase 7)
- Phb1 (prohibitin 1)
- Klrc1 (killer cell lectin like receptor C1)
- Nlrp3 (NLR family, pyrin domain containing 3)
- Tirap (TIR domain containing adaptor protein)
- Tlr3 (toll-like receptor 3)
- Armh3 (armadillo-like helical domain containing 3)
- Tnf (tumor necrosis factor)
- Mapkapk3 (MAPK activated protein kinase 3)
- Alpk1 (alpha-kinase 1)
- Klrk1 (killer cell lectin like receptor K1)
- Becn1 (beclin 1)
- Tlr2 (toll-like receptor 2)
- Ripk2 (receptor-interacting serine-threonine kinase 2)
- Lsm14a (LSM14A mRNA processing body assembly factor)
- Ccdc92 (coiled-coil domain containing 92)
- Rela (RELA proto-oncogene, NF-kB subunit)
- Trim25 (tripartite motif-containing 25)
- Lyn (LYN proto-oncogene, Src family tyrosine kinase)
- Hspd1 (heat shock protein family D (Hsp60) member 1)
- Fosl1 (FOS like 1, AP-1 transcription factor subunit)
- Klrh1 (killer cell lectin-like receptor subfamily H, member 1)
- Tifab (TIFA inhibitor)
- Chuk (component of inhibitor of nuclear factor kappa B kinase complex)
- Xiap (X-linked inhibitor of apoptosis)
- Rnf34 (ring finger protein 34)
- Tlr5 (toll-like receptor 5)
- Rps6ka3 (ribosomal protein S6 kinase A3)
- Ipo5 (importin 5)
- Naglu (N-acetyl-alpha-glucosaminidase)
- Syk (spleen associated tyrosine kinase)
- Clec4a (C-type lectin domain family 4, member A)
- Masp2 (MBL associated serine protease 2)
- Cmtm7 (CKLF-like MARVEL transmembrane domain containing 7)
- Ecsit (ECSIT signaling integrator)
- Lrrfip2 (LRR binding FLII interacting protein 2)
- Nmi (N-myc (and STAT) interactor)
- Klri2 (killer cell lectin-like receptor family I member 2)
- Ddx41 (DEAD-box helicase 41)
- Irf1 (interferon regulatory factor 1)
- Mapkapk2 (MAPK activated protein kinase 2)
- Tlr11 (toll-like receptor 11)
- Tnip1 (TNFAIP3 interacting protein 1)
- Rnf170 (ring finger protein 170)
- Irf3 (interferon regulatory factor 3)
- Ifih1 (interferon induced with helicase C domain 1)
- Tril (TLR4 interactor with leucine-rich repeats)
- Phb2 (prohibitin 2)
- Oas3 (2'-5'-oligoadenylate synthetase 3)
- Inava (innate immunity activator)
- Nod1 (nucleotide-binding oligomerization domain containing 1)
- Gkn2 (gastrokine 2)
- Tlr1 (toll-like receptor 1)
- Lgals9 (galectin 9)
- Cd274 (CD274 molecule)
- Rig1 (RNA sensor RIG-1)
- Irak4 (interleukin-1 receptor-associated kinase 4)
- Klre1 (killer cell lectin like receptor E1)
- Irf2 (interferon regulatory factor 2)
- Pik3ap1 (phosphoinositide-3-kinase adaptor protein 1)
- Mbl2 (mannose binding lectin 2)
- Masp1 (MBL associated serine protease 1)
- Tifa (TRAF-interacting protein with forkhead-associated domain)
- Tlr6 (toll-like receptor 6)
- Cd14 (CD14 molecule)
- Rnf135 (ring finger protein 135)
- Ticam2 (TIR domain containing adaptor molecule 2)
- Ddx3x (DEAD-box helicase 3, X-linked)
- Rnf144a (ring finger protein 144A)
- Traf3ip3 (TRAF3 interacting protein 3)
- Klrc2 (killer cell lectin like receptor C2)
- Fcna (ficolin A)
- Unc93b1 (unc-93B1 regulator of TLR signaling)
- Nfkbiz (NFKB inhibitor zeta)
- Tlr10 (toll like receptor 10)
- Traf6 (TNF receptor associated factor 6)
- Irf5 (interferon regulatory factor 5)
- Tyrobp (transmembrane immune signaling adaptor Tyrobp)
- Irf7 (interferon regulatory factor 7)
- Cd300lf (Cd300 molecule-like family member F)
- Dhx58 (DEXH-box helicase 58)
- Traf3 (Tnf receptor-associated factor 3)
- Nlrp6 (NLR family, pyrin domain containing 6)
- Myd88 (MYD88, innate immune signal transduction adaptor)
- Ly96 (lymphocyte antigen 96)
- Tlr8 (toll-like receptor 8)
- Otulin (OTU deubiquitinase with linear linkage specificity)
- Tnip2 (TNFAIP3 interacting protein 2)
- Plcg2 (phospholipase C, gamma 2)
- Letmd1 (LETM1 domain containing 1)
- Washc4 (WASH complex subunit 4)
- Prkce (protein kinase C, epsilon)
- Ap3b1 (adaptor related protein complex 3 subunit beta 1)
- Oas1a (2'-5' oligoadenylate synthetase 1A)
- Lrrc19 (leucine rich repeat containing 19)
- Tnip3 (TNFAIP3 interacting protein 3)
- Ticam1 (TIR domain containing adaptor molecule 1)
- Irak2 (interleukin-1 receptor-associated kinase 2)
- Lacc1 (laccase domain containing 1)
- Nr1h4 (nuclear receptor subfamily 1, group H, member 4)
- Cd86 (CD86 molecule)
- Reg3g (regenerating family member 3 gamma)
- Clec7a (C-type lectin domain containing 7A)
- Irgm (immunity-related GTPase M)
- Fcnb (ficolin B)
- Clpb (ClpB family mitochondrial disaggregase)
- Klri1 (killer cell lectin-like receptor family I member 1)
- Kcnj8 (potassium inwardly-rectifying channel, subfamily J, member 8)
- Traf2 (Tnf receptor-associated factor 2)
- Nfkbia (NFKB inhibitor alpha)
- Ffar2 (free fatty acid receptor 2)
- Rab11fip2 (RAB11 family interacting protein 2)
- Ywhae (tyrosine 3-monooxygenase/tryptophan 5-monooxygenase activation protein, epsilon)
- Lbp (lipopolysaccharide binding protein)
- Tmem126a (transmembrane protein 126A)
- Rftn1 (raftlin lipid raft linker 1)
- Nod2 (nucleotide-binding oligomerization domain containing 2)
- Scimp (SLP adaptor and CSK interacting membrane protein)
- Rhot1 (ras homolog family member T1)
- Bcl10 (BCL10, immune signaling adaptor)
- Elp6 (elongator acetyltransferase complex subunit 6)
- Havcr2 (hepatitis A virus cellular receptor 2)
- C1qtnf4 (C1q and TNF related 4)
- Epg5 (ectopic P-granules 5 autophagy tethering factor)
- Irak1 (interleukin-1 receptor-associated kinase 1)
